GO term: regulation of metal ion transport
Species: Canis lupus familiaris
Database: Gene Ontology annotations
Description: Any process that modulates the frequency, rate, or extent of metal ion transport. Metal ion transport is the directed movement of metal ions, any metal ion with an electric charge, into, out of or within a cell, or between cells, by means of some agent such as a transporter or pore.
Identifier: GO:0010959
Parent terms: is a regulation of monoatomic ion transport
Regulates: regulates metal ion transport
Child terms with annotated genes: regulation of sodium ion transport (33); regulation of iron ion transport (4); regulation of potassium ion transport (37); regulation of calcium ion transport (76); regulation of zinc ion transport (2)
Aspect: biological process
Evidence codes: IEA electronic annotation

Genes annotated directly: involved in, IEA (4):
P2RX4 PRKCE AKAP6 CACNA1D

Further genes annotated to more specific terms (135):
A0A8I3MJK1 A0A8I3PNY6 A0A8I3Q152 ACTN2 AFG3L2 AHCYL1 AMIGO1 ASPH ATP1A1 ATP1B1 B2M CACNA2D1 CACNB2 CACNG1 CACNG6 CASQ1 CASQ2 CASR CAV1 CAV3 CBARP CCL3 CCR1 CD19 COMMD1
CRACR2A CTNNB1 CXCL10 CXCL11 CXCL12 CXCR3 DIAPH1 DLG1 DPP10 DPP6 DRD1 DRD2 DRD3 DRD4 EFHB EGF EPB41 F2 F2R F2RL3 FFAR1 FKBP1A FKBP1B FXYD1 FXYD2
FXYD3 FXYD4 FXYD6 FXYD7 GCG GNB2 GPER1 GRAMD2A GRIN3B GRM6 HAMP HFE HOMER1 HOMER3 HRC INPP5K ISCU JPH4 KCNAB1 KCNAB2 KCNAB3 KCNE2 KCNE3 KCNE5 KCNG3
KCNG4 KCNH2 KCNIP1 KCNIP2 KCNIP3 KCNIP4 KCNK16 KCNQ1 KCNS1 KCNS2 KIF5B LGALS3 LOC119880472 MCUB MYLK NEDD4 NEDD4L NKAIN1 NKAIN2 NKAIN3 NKAIN4 NPSR1 ORAI1 OSR1 PDGFB
PDGFRB PDPK1 PER1 PKD2 PLCG1 PLN PRNP PRSS8 PTK2B PTPN3 RANGRF RYR2 SARAF SCN1B SCN2B SCN3B SCN5A SELENON SESTD1 SLC30A1 SLC30A6 SNCA SNTA1 SPG7 SRI
STC1 STK39 TMX1 TRDN TRPV2 UBASH3B UCP2 WNK1 WNK2 WNK4
